Trichorhinophalangeal syndrome
Homo sapiens, DisGeNET, all sources

UMLS: C0265255
Class: Disease or Syndrome

Score 0.1 to 0.3 (1):
- TRPS1 (transcriptional repressor GATA binding 1)

Score below 0.1, mostly text-mined (5):
- EXT1 (exostosin glycosyltransferase 1)
- QRSL1 (glutaminyl-tRNA amidotransferase subunit QRSL1)
- COL2A1 (collagen type II alpha 1 chain)
- SACS (sacsin molecular chaperone)
- MIR221 (microRNA 221)
